Disease: Fanconi anemia complementation group C
Species: Rattus norvegicus
Database: Rat Genome Database disease ontology annotations
Description: A Fanconi anemia that has material basis in homozygous or compound heterozygous mutation in the FANCC gene on chromosome 9q22.
Identifier: DOID:0111087
Synonyms: FA3; FAC; FACC; FANCC; FANCONI ANEMIA, GROUP C; FANCONI PANCYTOPENIA, TYPE 3
Parent terms: is a autosomal recessive disease; is a Fanconi anemia
Evidence codes: ISO sequence orthology; ISS sequence or structural similarity

Genes annotated directly (3):
- Aopep (aminopeptidase O): ISO from ClinVar PMID:25741868
- Dclre1b (DNA cross-link repair 1B): ISO from ClinVar PMID:25741868
- Fancc (FA complementation group C): ISO from OMIM; ISO from ClinVar PMID:08103176; ISS from MouseDO
